Disease: Hemophilia B
Species: Homo sapiens
Database: DisGeNET, all sources
UMLS: C0008533
Class: Disease or Syndrome

Score 0.3 or more (1):
- F9 (coagulation factor IX)

Score 0.1 to 0.3 (3):
F8, COX8A, AK3

Score below 0.1, mostly text-mined (55):
AAVS1, F2, F3, ALB, EGF, F5, AMT, ST14, TFPI, CCRL2, EBP, SMUG1, EIF2AK1, CCHCR1, FLVCR2, MS4A1, CD38, CFTR, CGA, CTLA4, DBP, EMD, F11, FCGRT, FGG,
G6PD, GAD1, GCY, HLA-A, IL10, KRT31, MNT, TNFRSF11B, SMN2, SOX3, SPRR2A, TLR4, TP53, VIPR1, TNFRSF11A, IFI30, SACM1L, DCXR, POLE3, KRT20, AASDHPPT, NBEAL1, RIOX1, HPS6, RIOX2,
SERHL, RUMY2, RUMY1, RN7SL263P, H3P11
